leukotriene B4 12-hydroxy dehydrogenase activity
Mus musculus, Gene Ontology annotations

Catalysis of the reaction: leukotriene B4 + NADP+ = 12-oxo-leukotriene B4 + NADPH + H+.

Identifier: GO:0097257
Synonyms: leukotriene B4 12-hydroxydehydrogenase activity
Parent terms: is a oxidoreductase activity, acting on CH-OH group of donors
Aspect: molecular function
Evidence codes: IEA electronic annotation; ISS sequence or structural similarity

Genes annotated directly (1):
- Ptgr1 (prostaglandin reductase 1): enables, ISS; IEA
